# ZNF48 (zinc finger protein 48)

Organism: Homo sapiens
Source: ChEA3 tissue library, innate immunity
Content: genes co-expressed with the factor in samples of this tissue

Co-expressed genes (300):
UBTF, TCF3, CHST10, JPH3, SOX12, TNPO2, ZFTA, PTMS, PALM, GOLGA2P7, MRC2, ISLR2, CADM4, ADD1, SLIT1, ZNF853, CNTFR, SLC22A17, LSM14B, LRRC4B, SAMD1, B3GAT1, NNAT, EVI5L, MEX3A,
APC2, PCSK1N, CHD3, SEPTIN5, PCBP4, TMEM59L, CNIH2, SEMA5B, UBE2E3, GNAS, STMN3, SBK1, SOX2, AGAP2, B4GAT1, MATCAP1, NKAIN1, ARHGAP33, PIP4K2B, ARHGAP35, TSPAN11, CLSTN1, ADGRB2, NLGN2, SALL2,
CORO2B, SEPTIN3, CACNG7, DPYSL5, FAM171A2, CACNG4, CIRBP, TUBB2A, L1CAM, RAB11FIP3, KCNQ2, UBE2QL1, CBX1, MAGED1, B4GALNT4, PTPRS, PODXL2, CADM3, PLCG1, EFNB3, GPC2, BRSK1, ZNF423, RND2, REEP2,
MEGF8, JPH4, CELF3, TFAP2B, TTYH1, ATP1A3, CRMP1, KIF1A, APLP1, KDM1A, MTSS2, AUTS2, CTXN1, GRIK5, ABCA3, DPYSL4, NUCKS1, DDR1, USP22, B4GALT2, MOXD1, TAGLN3, BCL9, MORN4, DOK4,
MAPT, NGRN, TMEM108, PTPRF, PDZD4, SLAIN1, SOBP, MAGED4, RAB6B, PCDHGB6, PIANP, POU3F3, MAPK8IP1, RGMA, ATP6V1G2, JPT1, LMX1B, BRSK2, DAB2IP, FAM162A, SV2A, TRIM67, HMGB3, PLXNB1, ADGRL1,
SGCE, PTK7, NACAD, MMP15, ZBTB12, LYPD1, CACNB1, FGF11, EFS, TUBB3, ECE1, ZIC4, GNAO1, MLLT11, NCAN, LMTK3, ADGRG1, SNCAIP, NRXN2, MCF2L, TMTC4, KIF3C, NYAP1, PLXNB3, CASTOR3P,
RCOR2, DKK3, ST8SIA2, CSDC2, ZNF74, SMIM10L2A, CALB2, IGFBP2, DCTN1, ATAT1, ADAMTS7, SYT13, NDN, NMNAT2, NSG2, MPP2, CLIP3, NFATC4, CELSR2, DCHS1, KLHDC8A, BAIAP3, PATZ1, RAB3A, ARHGEF25,
FSD1, SCRT2, PRRC2B, ATCAY, MDFI, PSRC1, NFIX, IGSF3, MAST1, PXDNL, GDAP1L1, PRR36, MTA1, CRIP2, MAP6, SHROOM2, CSNK1E, EML5, MAGED4B, GET1, FEZ1, PHF14, DTX3, GNG3, APBA2,
DBN1, CCDC184, CSPG5, TUBB2B, HNRNPA0, MACIR, IFT140, BSN, PCGF2, RGMB, KCTD15, DCLK2, OBSL1, C14orf132, PIK3R3, FMN2, SYT11, DUSP26, FBLL1, CRB2, JAM2, KLHDC2, EXTL3, TMEM240, SIX2,
ITGB4, DISP3, CDH13, ELFN2, PCDHGC4, NDRG4, GOLGA2P10, LRRC55, KIF26B, CASKIN1, ADCYAP1, PNMA8A, DLG5, DPP10, ROBO1, DNER, SHC3, TMEM132C, RGS8, PTPRN2, STMN2, FNBP1L, MARCHF4, AGAP1, EFNB1,
KIF5A, ZIC1, SNRPN, ELMOD1, CDH4, KAZN, IGLON5, FAM131B, TSPAN7, ZSCAN18, TENM2, CPLX2, RBFOX2, PSD2, ANP32A, IRX2-DT, GRIA1, BOC, POU4F1, SLC6A17, ABAT, CELF5, PSIP1, IRX1, KCNQ3,
SPEG, EFNB2, DLG4, SCHIP1, DNALI1, SEMA6A, STMN4, POU3F2, SDK1, CELSR3, NAP1L3, SEMA4G, SMARCA4, NLGN3, DDHD2, KIAA1549L, CTNND2, HEPH, LLGL1, YWHAH, SLC10A4, BRINP1, CNTN2, ZNF521, SLC25A4
